# engulfment of target by autophagosome

Organism: Canis lupus familiaris
Source: Gene Ontology annotations
Aspect: biological process
Evidence codes: IEA electronic annotation

The membrane invagination process by which an autophagosomal membrane surrounds an object that will be degraded by macroautophagy.

Genes annotated directly (1):
- SMURF1 (SMAD specific E3 ubiquitin protein ligase 1): involved in, IEA

Identifier: GO:0061736
Parent terms: is a membrane invagination; part of autophagosome assembly
